microRNA set: NONHSAG033960
Species: Homo sapiens
Database: miEAA, NPInter mature

microRNAs (2):
hsa-miR-214-5p hsa-miR-491-3p
